Compound: nemiralisib
Species: Homo sapiens
Database: Probes & Drugs

Targets (5):
- PIK3CA (phosphatidylinositol-4,5-bisphosphate 3-kinase catalytic subunit alpha): inhibitor; biochemical pActivity 5.3
- PIK3CD (phosphatidylinositol-4,5-bisphosphate 3-kinase catalytic subunit delta): inhibitor; biochemical pActivity 9.9; drug target
- KCNH2 (potassium voltage-gated channel subfamily H member 2): inhibitor; biochemical pActivity 5.5
- PIK3CB (phosphatidylinositol-4,5-bisphosphate 3-kinase catalytic subunit beta): inhibitor; biochemical pActivity 5.8
- PIK3CG (phosphatidylinositol-4,5-bisphosphate 3-kinase catalytic subunit gamma): inhibitor; biochemical pActivity 5.2
